ZNF384 (zinc finger protein 384)
Homo sapiens, ChEA3 tissue library, lymphatic

Content: genes co-expressed with the factor in samples of this tissue

Co-expressed genes (300):
CRTC2, DCAF5, NXF1, SMG7, WBP11, CPSF7, XRCC1, USP21, RELA, SLC9A8, SP2, ELF4, PYGO2, KDM2A, PPP1R11, POM121C, GGA3, ATF6B, DENND1C, CCNK, DAXX, TAF3, BRD2, ARHGDIB, USP4,
UBQLN2, ZNF142, CYFIP2, MADD, ILF3, SAP130, MAPRE2, ZBTB2, TBP, WIPF1, POM121, SERTAD2, CASP2, CCDC97, SRRM1, ANKHD1-EIF4EBP3, BCORL1, PLEKHG2, CASC3, PRR3, LAPTM5, PPIL2, PRPF38B, OXA1L, CNPPD1,
GPATCH8, GRIPAP1, SCAMP2, RIOK1, RAB5B, RHOA, ZNF317, WAC, GDI1, NUP62, SF1, RNPS1, TRIM26, MEN1, ISG20L2, AAAS, IKZF1, SUPT5H, BIRC3, RANBP3, APOBEC3C, CLK2, TAB2, ZNF182, SAMD10,
SRRT, NUB1, DCP1B, PLA2G6, SLC35A4, SCAF4, SIK3, CHRAC1, ATIC, QRICH1, IL16, SFSWAP, TACC3, BTN2A1, ZNF212, NELFA, LASP1, ACIN1, MYD88, TRIM62, MTRR, TMEM94, VPS39, PRUNE1, NUP210,
RASSF5, BAZ2A, SUPT7L, OTUD5, P2RY10, PCIF1, ARHGAP25, TESPA1, SEPTIN6, ZNF202, PATL1, MBD1, SF3A1, CNOT3, FNBP1, MAPK1IP1L, IKZF5, NDE1, BTG2, CXXC1, CXCR5, NUCLEOLIN, ZMIZ2, USP36, RAB39B,
NOP2, PTPRC, AKAP8, STRADA, TRAF1, RNF44, WDR53, LY9, SAFB, PABPC1, SIN3A, VAMP1, ARHGAP30, SYNRG, MRTFA, LIN37, JAK3, ASCC2, MED15, PPARD, ZNF691, SMAD3, ZC4H2, NFYC, USB1,
CNTROB, ZNF764, TRAF3IP3, ELK1, ZSCAN21, TJAP1, NFYA, PIP5K1A, PAF1, PLAGL2, AC093838.4, EHD1, SF3B4, P2RY8, TNIP1, GORASP2, ARHGAP33, RPLP2, MIS12, CLEC2D, MOB3A, ZC3H13, PACS1, ZNF76, ZNF655,
C9orf78, TESK1, PROSER1, LAS1L, IL2RG, RHOH, RBM25, CHERP, RFX7, ZNF827, INTS6L, RP11-22B23.1, FAM222B, PRR14, ZNF671, TRAV36DV7, EPS15L1, PIM2, SLAMF6, SGSH, CXCR4, UBIAD1, PI4KB, TBC1D25, POLR1C,
TRAF5, CD83, DCLRE1B, RFFL, CLK3, NFATC2, ZSCAN25, ATXN2L, ZNF574, EZR, TMEM214, GPR183, SNRNP200, POGZ, EMSY, TICAM1, FNBP4, PPP2R5C, FCMR, SLC44A2, CIDECP1, TYK2, ATAT1, ZHX2, CCR7,
PHF12, SMARCC2, SGF29, POLG2, TRAF3, RPL30, SMNDC1, PNN, ABCF1, NRDC, ST3GAL5, ARHGEF3, RAF1, TSR2, ZMYM3, KANSL3, TTC31, ENO2, ARAF, MSN, MAU2, POLR2A, SIDT1, EEIG1, MAML1,
IST1, NLRC3, PRDM8, SKAP1, NEMP1, HNRNPDL, SUPT20H, RP11-75L1.2, SPOCK2, STAT5A, CCDC88C, PRPF3, PHF8, DEF6, LSM14A, STX16, MAP3K14, PARP11, FAM107B, TMEM131L, PORCN, MAN2B2, TMEM198B, GPR174, ZBTB14,
SUPT6H, ZNF354A, AP000580.1, SRPRA, CWC25, ADPGK, MEI1, KRI1, METTL3, SRCAP, PIAS3, MPV17, KCND1, PRDM2, KMT2E, CYTH1, ZSCAN26, RPS25, RNF114, ZBTB9, SNRPA1, SMARCD1, FTSJ1, SREBF2, MBIP
